Relations of Homo sapiens CRAT in MSigDB transcription factor motif sets, through Pathway Commons

CRAT has its expression controlled by MECOM; MEIS1; MYB; MYOD1; SMAD3; TCF3; TP53; ZEB1.